Gene set: PMC6115613 F3
Species: Homo sapiens
Database: Enrichr library PFOCR Pathways 2023
Study: PMC6115613
Set type: genes read from a pathway figure of a published paper
Resource: https://pfocr.wikipathways.org/

Genes (11):
- TWIST1 (twist family bHLH transcription factor 1)
- MMP9 (matrix metallopeptidase 9)
- BDNF (brain derived neurotrophic factor)
- MMP2 (matrix metallopeptidase 2)
- JUN (Jun proto-oncogene, AP-1 transcription factor subunit)
- KIDINS220 (kinase D interacting substrate 220)
- RAC1 (Rac family small GTPase 1)
- STAT3 (signal transducer and activator of transcription 3)
- ARF1 (ARF GTPase 1)
- TIAM1 (TIAM Rac1 associated GEF 1)
- TRIO (trio Rho guanine nucleotide exchange factor)
